GO0005697 telomerase holoenzyme complex
Homo sapiens, miEAA, miRWalk GO mature

microRNAs (15):
- hsa-miR-93-5p
- hsa-miR-124-3p
- hsa-miR-185-5p
- hsa-miR-935
- hsa-miR-335-5p
- hsa-miR-16-5p
- hsa-miR-26b-5p
- hsa-miR-138-5p
- hsa-miR-106b-3p
- hsa-miR-455-3p
- hsa-miR-484
- hsa-miR-193b-3p
- hsa-miR-498-5p
- hsa-miR-744-5p
- hsa-miR-331-3p
